Organism: Homo sapiens
Source: miEAA, GO Annotations indirect mature

microRNAs (63):
hsa-miR-6728-3p hsa-miR-6847-5p hsa-miR-6778-3p hsa-miR-6807-5p hsa-miR-3664-5p hsa-miR-5186 hsa-miR-195-5p hsa-miR-574-5p hsa-miR-6504-3p hsa-miR-216b-5p hsa-miR-9500 hsa-miR-6130 hsa-miR-4779 hsa-miR-548p hsa-miR-6127 hsa-miR-6077 hsa-miR-5581-3p hsa-miR-520h hsa-miR-6764-5p hsa-miR-498-5p hsa-miR-501-5p hsa-miR-6890-3p hsa-miR-147a hsa-miR-1304-3p hsa-miR-6840-3p
hsa-miR-4639-3p hsa-miR-583 hsa-miR-150-5p hsa-miR-644a hsa-miR-4726-3p hsa-miR-5193 hsa-miR-24-3p hsa-miR-532-5p hsa-miR-6749-3p hsa-miR-6867-5p hsa-miR-6791-3p hsa-miR-6873-5p hsa-miR-1199-5p hsa-miR-7151-3p hsa-miR-6133 hsa-miR-1915-3p hsa-miR-5702 hsa-miR-520g-3p hsa-miR-6751-3p hsa-miR-6129 hsa-miR-5001-3p hsa-miR-6794-3p hsa-miR-4510 hsa-miR-6854-5p hsa-miR-4430
hsa-miR-4693-3p hsa-miR-3135b hsa-miR-6797-5p hsa-miR-4438 hsa-miR-1249-5p hsa-miR-6836-3p hsa-miR-3911 hsa-miR-3652 hsa-miR-1470 hsa-miR-744-5p hsa-miR-6829-3p hsa-miR-186-3p hsa-miR-6872-3p

microRNA set: somatic muscle development (GO:0007525)
